intestine
Homo sapiens, Harmonizome dataset TISSUES Curated Tissue Protein Expression Evidence Scores

The tubular part of the alimentary canal that extends from the stomach to the anus. (BRENDA Tissue and Enzyme Source Ontology, BTO_0000648)

Set type: tissue
Association: protein-tissue associations by integrating evidence from manual literature curation
Measurement: association by literature curation

Genes (1843):
SNX3, GNB3, CACNB3, ACVR2A, RBP2, DMBT1, LGALS9, MGME1, ST13, DHRS11, GRHPR, FGFR1, MT1M, SDCBP, TRIM15, ATF7, HOXD9, OTUD5, PLIN3, PDE9A, ALDH1A1, KRT18, MRAP2, HPSE, JAK1,
SMAD2, USH1C, U2AF1L4, FNTA, ZNF564, DEFA6, C1R, CCL24, ACTR6, ARHGEF17, HACD4, LARP4, TFB2M, CALML4, GSTP1, FAM50A, PAPSS2, ATRIP, AHI1, RELT, MCRS1, NDUFB9, ARHGAP8, PAFAH1B1, PLS1,
MRPL49, RPP21, CLCA1, GTF2IRD1, MTMR8, PODNL1, ARSB, CD177, GATAD2A, TMPRSS4, CLU, PAXIP1, NXPE4, SLC61A1, RIMS1, RNF40, ARHGAP32, SLC19A1, TRIP10, CKB, NBN, FTH1, SLC37A4, PYCR2, NECAP2,
ZNF573, GSDMB, ATP4B, SLC25A40, GON4L, E2F3, MYO1A, TFF1, DRC3, PIGG, KLHL24, CACYBP, ACSL5, PAQR7, PRPS1, SULT1A1, DENND1C, ATP2C2, YWHAG, TRIM39, AKR7L, C8G, LILRB5, IFT38, WSB1,
CCL11, ADIPOR2, LPP, ESYT3, NR1I3, INTS12, ACD, NOP14, UBXN11, MPPED2, RPL21, PGPEP1, ZNF555, MEPCE, LAMTOR5, STUB1, SLC35B2, DNAJB12, SLC25A39, NAPEPLD, TUBA1C, YY1AP1, EPCAM, SIDT1, SGIP1,
CYP4F12, GATD1, MEP1B, HACD3, DISP1, TMEM205, CLEC7A, REXO1, SMARCD2, ICOSLG, TPM2, BCS1L, MIOX, EIF3K, ARHGEF38, SHQ1, ISOC2, VSIG10, TMX1, NBL1, NEUROG3, AP3S2, HSPA9, PPP1R14D, ZNF816,
ARHGEF10L, TMEM143, TM4SF4, RPL24, BKGD, GEMIN6, MPZL3, VAV2, ITM2C, SLC47A1, NR4A1, SPRTN, PTK7, TRPM7, MARS1, DHRS9, GLUL, GADD45GIP1, PUDP, HTR4, NAA50, RMC1, SLITRK6, PYY, GHDC,
ELMO3, YRDC, AHRR, GADD45B, LPAR2, KLC4, EFNA3, BTNL8, GDE1, LYG1, SMPDL3B, UBE2V2, MICALL2, ZSCAN9, GDPD2, OGFOD2, FTSJ3, SNX2, RORC, MUC3A, BTBD2, SAE1, SNORD118, UBE2E1, HPDL,
ERAL1, DUSP3, FAM161A, GABARAPL1, TBC1D9B, AMDHD1, TRAF2, AP3B1, UGT1A10, DNHD1, ZNF781, CENPN, NABP1, TCTN1, TMEM134, TNPO3, ZNF217, XRN1, GTF2IRD2B, MYLK, MARS2, NAALADL1, STK16, NUCKS1, MORF4,
PPIE, SNTA1, CD164, ADTRP, IMMT, EEF1A2, REG4, RAB22A, KLHL15, GSTM1, KRT7, SLC16A1, DCHS2, P4HA3, MTIF3, ATP8B1, AOX1, USP34, UBE2K, TNFRSF21, CLPTM1L, GGNBP2, FKBP2, ADAP1, GNE,
TRABD2A, RPL9, IGFBP4, ITLN1, ANAPC1, DUSP18, CYBRD1, MFSD11, HMCN2, ACADL, SUMO1, PTPN3, TNS2, CTSO, STOML1, SPINT1, CD44, SCNN1A, ACY3, POLR1D, RSL1D1, NKAP, C3orf52, MYO5B, TYMS,
ZCCHC10, ATP11B, NOTUM, SPINT2, PRSS8, NFKB1, LPCAT4, GGT6, AHCYL2, MOCS2, PGK1, POU2AF3, CTDP1, DNAJA3, ZNF496, FOXH1, PLBD1, CDC23, ANGPT1, UBQLN4, EIF3L, UNC5CL, NOP16, HDAC8, ETFA,
PLAGL1, SGO2, RERGL, PPP1R11, GFM1, CAPN13, TSEN15, PHC2, CHPF, FBXO22, ABT1, EEF1D, TRIM31, GOLIM4, PEDS1, ZNF468, STARD10, TMEM184C, BCLAF1, ZFR, EDN2, LGALS9B, VIRMA, SUPT3H, ABTB2,
SULF2, CLRN3, SLC71A1, GHRHR, DNAJB2, LRPPRC, CCDC80, PDCD7, SLC35D2, POLR2J, PIGR, NELL2, GPRC5A, FAM234A, ALAS1, HMOX2, CRABP2, ANXA7, CLIC5, BCL2L1, SLC17A4, SLC47A2, TM2D3, WSB2, CSGALNACT2,
DPYS, PLK2, SLC28A2, LYZ, SMIM3, GALR1, PKP3, TSKU, PYCARD, LTBP3, EXOC3L1, SEMA4A, C1QTNF1, ESRP1, HFE, TBCD, PHF20L1, SPDEF, RPS15A, CARD14, SIAH1, MLLT6, TDRD6, POU2F3, FDX2,
CTBP2, NLRX1, ST7L, SLC7A2, SLC23A3, H2AC13, CASZ1, DHRS3, CGNL1, MTRFR, CDX2, PHF10, RPS2, PEX6, EGLN3, LNX2, ZSWIM1, CXCL17, ZNF830, EFR3A, RPRD1A, TSPAN3, FOXM1, YWHAZ, OVCA2,
SLC5A4, TMEM183A, CHP2, AEN, MTG2, ALPG, SLC5A10, ZG16, SLC51A, SUSD2, PRDX2, DPP9, MED18, PRKCZ, MS4A10, NIPSNAP2, CERS5, ISG15, TXNDC15, TPST2, PPP1CC, GRAMD2B, VIL1, NIPSNAP1, CBX4,
TSPAN33, SRSF1, FGL2, CYP4F2, LIME1, PLCL1, COQ10A, APPL2, SLC26A3, GPATCH4, ZNF33B, FA2H, SERPINB6, DPEP1, GUCA2B, WDR55, GTF3C2, PTTG1IP, ZNF22, HSPA5, BTF3, IL12RB1, ZNF248, CFLAR, ATP6V0D2,
LRRFIP2, SLC22A4, BIVM, IAH1, TMEM39B, SMUG1, TMTC3, HSD17B2, CDCA4, HNRNPA0, CLIC6, SRRM1, TGFA, TRPV4, PCNX2, EGF, PSKH1, PMPCA, CHMP4C, RAB17, RHOJ, RNF121, MYOM3, PNPLA6, SLC35E1,
ASB8, CIMAP1D, TACR2, PPP2R5D, GALNT11, YWHAB, HEPH, CDCA7, SLC9A3, SLC34A2, ODAPH, CDK18, SLC22A11, RALGPS1, ABHD17A, ALDOC, DNAJC19, BBS1, RAP1B, CDC25C, SLC14A1, GUCA2A, SEL1L3, CTSC, KLKB1,
PLA2G15, DMRT3, ESYT2, FKBPL, RPL28, COPZ1, DOK3, CUX2, ZNF513, PPM1A, STARD5, CERS6, CD109, VPS52, MANF, PDE10A, MUC12, MRPL34, LSAMP, PPP1R21, NSMF, ZNF655, SEMA4D, EDC4, GAA,
TMEM86A, SMARCC2, TP73, CD58, BOLA3, RBM15B, RPS29, DGCR6L, ABLIM3, ENO1, VPS16, RPL15, ZNF3, TRIOBP, ZNF586, PIGO, TSPAN1, SMCO4, NOB1, ARHGAP9, NARS1, SCEL, SLC5A6, P4HTM, EWSR1,
DAO, NR2C1, TSEN2, TP53I3, PTGES, ANKMY2, TMEM80, ZNF483, BTN2A1, PTBP1, LRRC66, GAPVD1, PDSS1, SLC44A4, PLEKHA3, TENT5A, RAB11FIP1, LEO1, ZNF280C, RHOF, RPS18, HMGB1, SEPTIN11, CNN1, PPP2R1A,
TTC3, ATP8B4, CD59, TYW2, CLCN3, WFDC1, SPDL1, B4GALT4, ADGRG1, ALG13, CBR4, ZNF250, AP1M2, PHF23, SLC25A34, AQP8, NLGN1, PTGDR, PEX19, TMED10, CDH17, ELP6, NAGS, FBXL20, ATP10B,
FANCC, CALB2, ADH1B, LIF, CCL26, GTF2I, NUP160, DUS2, DTX2P1-UPK3BP1-PMS2P11, LIPH, CARS2, GALNT9, UBXN1, PCNP, SLC35B3, ZBTB20, TMEM223, OCLN, PLCD3, GREM1, GIPR, DDAH1, CACNB2, DHX37, LPXN,
AK2, L3MBTL2, PRRC2B, FMO1, TADA2B, BOLA1, RPS9, MAP2K2, SLC29A3, GLMP, MSMO1, PPP1R1B, PTPRJ, TADA3, KIAA1549, GAL3ST2, CSTPP1, NAA16, PLEKHA5, ZRSR2P1, RPL26, PROC, TRAPPC11, ITGA9, WARS1,
DNAAF2, APTX, SP1, ITLN2, CHORDC1, ALDH9A1, CKMT1A, NEK3, SLC39A14, MAP4, PGGHG, MAFF, DPH2, C16orf89, CS, RAD17, RRP1, FAM3D, SOD3, ILF3, OAS1, RNF19A, SHROOM3, SMS, ASAP3,
B3GALT1, NLRP2, ACOX1, FAM110B, TM9SF2, AHSA2P, NSUN3, SND1, UBE2S, DNAAF5, FER1L4, INTS8, GPX3, ACTR3B, SH3RF2, NRF1, STARD3NL, OTUB1, TOR4A, DHX58, EXOSC2, CASK, PDIA3, CASC3, PARP12,
HSD3B2, MDP1, TPK1, PPP1R9A, FAM3A, C6orf89, RAB1A, CACUL1, RETSAT, COQ8A, XDH, BRAT1, FAM111A, PAMR1, ASPM, ZNF576, DNAJC10, FGFR3, ST7, PPP6R3, ITPKB, KIF18A, HDAC11, ZZZ3, WDR1,
ERLIN2, FBXW5, RANBP3, CREB3L3, RNF20, PLAAT3, SEC11A, CREB3L1, EPS8L3, IL17RE, POT1, SLC2A4, PMF1, SSR2, LGALS12, FAM151A, HSD17B11, RELA, MRPL38, CLDN7, RPL27A, RIPOR1, SLC16A9, AKR1C2, FCGRT,
RETNLB, SLC35H1, C2CD4A, EIF4ENIF1, AASDH, PRRC2C, FLAD1, ARMCX4, ARL15, ACOT4, P3H1, PECR, REG3A, TASP1, KMT5B, RNF186, HSPA8, TMBIM1, RPS21, NUP85, GLB1L2, POF1B, CNNM2, DROSHA, TPI1,
RTEL1, BTNL9, TRMO, OGT, ETFDH, WNT11, CFD, TXNDC12, IRF2BP1, BPGM, GALNT12, ADCY10, OTUD4, SLC27A2, ADAT2, COLGALT2, NAA35, TMEM139, ABCC10, UGT1A8, ARFGEF3, GSN, DEFB1, PHOSPHO1, RAB23,
BATF2, ADGRF1, ATXN2L, FIG4, BCLAF3, TMEM252, LARP1B, NDRG2, MARCHF1, SRSF9, OXCT1, SOX10, DMAP1, RAB3IL1, CES3, SIGIRR, MISP, RETREG1, ACOX2, NTRK1, MCMDC2, ZCCHC8, GDA, CSNK1G2, MRPS12,
MRPL11, FHOD3, IER2, PTGER3, UTP6, NQO1, BORA, BLCAP, SLC22A23, PAG1, ESAM, HKDC1, HSPG2, TP53RK, NLRP3, ANKEF1, MYH14, PMS2P5, ATG16L1, MICAL2, SLC12A8, CTSZ, NOP2, ENC1, H2AC16,
CWH43, BLTP1, WDFY3, FBXL19, AGRN, MYL6, SP110, MED4, ANKZF1, MCM2, METTL18, NOX1, EPRS1, SLC39A5, SLC13A1, CYB5D2, PCGF2, CCT7, CASD1, SLC22A7, ASS1, RNF111, ANXA10, ZNF280D, PLK1,
ERBB3, FABP6, LSG1, GDAP2, TRIM39-RPP21, SOD1, SMR3B, SLC6A7, ARSD, PFDN1, TERF2IP, NRIP2, CHN2, DHRS4L2, MUC2, INPP1, SLC29A1, VTA1, SNORA29, CLDN2, NIPA2, PPP4R3A, GANC, ATXN7, DHX32,
HAUS5, JDP2, ROBO4, PSME3IP1, SMTN, CISH, PPP1R12A, SLC39A10, ATPSCKMT, PRPF40B, AHCY, ABCF2, SLC15A1, ALDOA, NR1H4, PLD3, FBXL5, RNASE2, E2F4, CLEC18A, DAP3, RPS6KA1, CIDEB, SRP14, TMCO4,
RASAL3, PHKA2, NEMF, ZNF821, AMT, NPM1, SLC39A3, TBC1D2B, ZNF212, SOAT2, VPS35, UCK1, MAIP1, CDCA8, FSTL4, VPS8, MOGAT2, ZNF394, KIF16B, HNRNPF, CFB, APIP, CLMN, KCTD9, ASB7,
EMB, PRR15, CA7, GKN1, SLC23A1, TDG, TBC1D23, NMUR2, PODN, MUC13, FKTN, PITPNM1, ADGRE5, ANXA2, PPHLN1, PFN1, TCEANC, HTR3A, CUL3, SRI, IL15, RECQL5, DEPTOR, TMC7, CLTRN,
INO80B, PEX11A, SNAP47, ST3GAL4, CRADD, NOXA1, HTR3B, MREG, EIF4EBP1, HOXB6, TAC1, AGR2, SPATA20, C14orf119, RSAD1, PTPN12, CEACAM7, EEF1A1, EPN3, DHX35, TRMT1, KRT8, METTL25, AK1, CNPY3,
PIF1, RPS10, ZNF552, CHCHD2, CARMIL1, SLC19A2, MIR4315-1, SMG8, TSPAN13, KRT20, PID1, DEFA5, GOSR2, H1-0, POLR1A, TSHZ1, FHIT, CLDN8, SDHA, HSPD1, FOXF1, PYGB, MED1, MTMR11, TET3,
SLC38A12, LGALS3BP, CCSAP, EDEM2, NIP7, NOS2, TGFB1, IARS1, MTTP, EIF6, IL37, CHCHD4, CCHCR1, FGFR4, SLC25A16, TPM3, MFSD6, SETD2, EXOC3, SI, CAD, SLC22A6, FHIP1B, XRN2, HMBOX1,
DNASE1, BOD1L1, EIF3E, NPRL2, TMEM200A, SLC35A2, LAMB1, MAMDC2, CCNB1IP1, MS4A12, GAREM1, RUVBL1, BEST2, FERMT2, KRTCAP2, HOOK3, NUDT13, LIMA1, CTSL, IFIT1, CRYAA, CHST12, SUMF1, RPS19, ITGB7,
PTPRB, RPL18, SLC5A9, CHN1, FRMD8, ATAD3A, U2AF2, FAU, XPNPEP2, ACTRT3, FAM13A, LMNA, OGG1, FPGT, AKR1B10, ACOT7, CNOT8, THOC7, BMP4, TMEFF2, BTNL3, MGA, KCNK15, P4HB, CRYBG3,
MBLAC2, ALDH18A1, TENT4B, TMIGD1, LGALS2, SS18L1, PGA3, NMRK1, PSTK, GEMIN8, ITPA, CYP3A5, HADHB, PHF5A, RNF166, MT1X, ADAMTS5, CMPK1, MSTN, PIMREG, AURKA, DIDO1, POGZ, SOD2, LUM,
ACKR5, AADAC, HAUS6, GCHFR, AKAP7, SCFD2, GLB1, CLEC2B, DST, PRDM10, SLC41A3, GSKIP, AFTPH, SMAGP, ALDH1L1, CHST15, BIN2, CAMKMT, RNF38, CLIP1, WBP1L, RPL39, GUSB, CIAO3, TRMT2A,
KCNJ13, USP48, UFM1, ETV4, TPD52, H2AC11, ATP8B2, STK17A, MGAM, BRD3, RPL35A, CARF, HOXD10, CYP27A1, URM1, PTPN4, SLC35F2, VRK2, AIG1, MELK, RPS6, AHCYL1, CEP89, FAM156A, TSC22D1,
USP22, HCK, FAM114A1, CDK5RAP3, HMBS, DEAF1, MOCS1, BSPRY, TMEM260, SLC2A5, KITLG, H2AC15, TUBB, TRIM8, ATIC, DCDC2, HEATR6, FLVCR1, ANXA9, HNF1B, RGN, CDC20, MOB2, SPG11, CACNA1C,
UPP1, CORO7, HDX, PPP1R37, PRPF6, RPL5, ABCA9, G3BP1, SNX7, FBXL12, BCO1, SERPINB1, DDX51, GLRX2, TEFM, KLK6, TIGD6, TRAPPC5, CPE, RNASE3, STX3, HOXB5, PRKAA1, NCBP3, KATNBL1,
TM4SF20, WDR13, SMU1, RPLP0, UVSSA, SURF1, DDOST, TCF19, CLTC, TAF2, DCAF10, PATZ1, HPS3, GRM8, SART1, PLA2G2A, SLC2A3, COASY, SLC10A2, QDPR, ATP5F1A, SMYD2, PARP8, CD79B, YIF1B,
SELENBP1, NMNAT3, RNH1, ETV7, BCAS3, DOCK10, GAPDH, NUFIP1, OSBPL2, THRAP3, NCF2, PQBP1, SLC28A3, RNASET2, B3GNT6, FOXI1, SLC9A8, ARHGEF10, PLA2G4F, SBF2, STN1, RNF167, GOSR1, LTB, PSMB10,
MBOAT7, LGALS9C, ZUP1, CLCA4, RUVBL2, CASP5, HDAC5, LRG1, SNCG, STARD3, MMP7, HYAL1, GPR107, CNDP2, PEDS1-UBE2V1, CCKBR, CBLB, FAH, MTERF4, ARMC7, CENPU, WDR83OS, ATG9A, SLC66A1, PSG3,
DVL2, PIM3, RASSF6, SPATA7, GLDN, MICAL1, CCDC92, KRTAP13-3, IDH2, PMS2P3, SCN5A, GADD45A, ADH6, MBNL2, DEPP1, CBX8, MECP2, ZCCHC7, STAP2, B3GNT1, ANPEP, ATP7A, CHD8, NKX2-3, GFM2,
PROM1, HOXA9, WFDC2, CEACAM1, A1CF, CLNS1A, BRAF, ZNF271P, HSPH1, APOBEC1, SLC28A1, MYO9B, PARVB, MYCT1, ZDHHC7, C17orf78, RNF32, CDK5RAP1, ZNF616, ADCK5, TP53I13, ARL14, ZNF28, ASMTL, NAGPA,
LMO2, TINAGL1, SLC6A18, COL3A1, SAMD9, RNGTT, WDR77, DIO3, FABP2, NUP37, TAF1B, REL, ZNF529, EREG, TRIT1, GCNT3, SYMPK, SLC44A3, TSPAN8, SMAD3, DPP4, RNF43, SQLE, BTG1, KIF21A,
CYB5R1, VPS26A, GPA33, RNF185, HIBCH, PPP1CA, MIR4315-2, GDPD3, HAUS7, ANXA3, KIF20B, AQP10, CDKN2AIP, ACTN1, CARD6, TSC22D3, FABP1, PCDH18, SERPINB5, CSDC2, WWOX, AQP2, LRRC19, MYH11, NXPE1,
CD300LF, C2, PDZK1, LITAF, REN, APOA4, ZNF561, SLC11A2, ST6GALNAC6, GJB2, TTC38, RP1L1, TMEM267, SERPINA1, ETS2, NOSTRIN, ARID5B, SH3D19, ORMDL3, ZFP64, DDX21, BANK1, TMC4, DBR1, SLTM,
SERBP1, SMAP1, AXL, FUT5, SLC12A2, ZNF507, CDC42EP4, IGF2BP2, ENTR1, LGALS8, CAMLG, NUP62CL, TGM2, FCGBP, SEMA4B, FUZ, SLC9A2, FTL, ANG, PAQR5, KERA, AKAP1, PGAP3, CWC27, CALR,
MTERF1, GIMAP6, ANKRD13C, ELOC, MAPKAPK3, SLC5A12, FAAH2, ISX, PPIL4, CYTL1, ABCC3, ATL2, EIF4E, ZDHHC2, AZGP1, CYP4F11, RPL13, ST8SIA1, CXCR3, FURIN, CLEC18C, G3BP2, TMX3, PLEKHA1, KANSL3,
RHEBL1, ZNF524, MAP3K10, UNC45A, TRAPPC3, INSL5, SIRT7, ABCB6, HDAC7, CNOT11, ABCB5, SLC30A9, TUBAL3, TMEM54, ZFAND1, CD82, RAN, PABPC1, BAIAP2, ILK, SCAP, RPL37, GREM2, SLC35A3, SNRNP25,
LRRC49, ANKRD34B, HPGD, THUMPD2, CD79A, MRPS11, CFAP410, TPM1, CES2, AHNAK2, EMC3, HMGN3, PRPF4, TCF7L2, COG4, EEF1G, ZNF644, FLVCR2, CUX1, MEST, VPS45, PMS2P1, TNFRSF10B, SPAG16, FBP2,
LYRM1, ZNF641, MIS18BP1, TFF2, EI24, LGALS4, PLOD3, CTNNB1, PTOV1, STXBP6, WDR44, MRPS7, CCL7, IGFLR1, LMLN, TMEM161A, KRAS, RAB19, TCEA3, VSIG2, ARHGDIA, KIF24, MTAP, MRM1, CLCNKA,
RASSF9, PTPRR, GALNT10, LONRF3, TRAF3IP2, KAZALD1, NKAIN3, ANKRD49, ZNF562, SLU7, TRNAU1AP, OLFM4, WDR33, STT3A, RPS5, TRPM6, PGA4, POPDC2, SPRING1, CKMT1B, GADD45G, SLC22A12, ACTR8, CDHR3, NDE1,
PRICKLE3, KCTD5, QPCTL, TYW1, SLC30A5, RPS3, CRIP1, GIPC2, GUCY2C, FOLH1, RARG, MLX, GLO1, ABHD17AP1, TMEM214, HLX, RGS14, B3GALT5, SGK2, RNASEL, VPS33A, THEMIS, AKR1C3, SPIB, DCAF8,
DDX24, SMYD3, IQGAP1, DUS1L, ELAVL1, CXXC1, EXOC3-AS1, HHLA2, EZR, HNRNPDL, SVEP1, MBTD1, NPHS2, PYCR1, HABP2, CNPPD1, FOS, FGF19, UBAP1, DNTTIP2, LAT, CYP2B6, MUCL3, SRRM2, RHOA,
NRG1, H2AC17, KIAA1191, PAX4, SLC26A6, HLA-DRA, RAB25, DSG2, SDCCAG8, TNIP1, OSMR, IFI27L1, CAB39, DOK4, IQCB1, CDC40, LYPLA2, PICK1, HERPUD2, RPS8, TMEM61, FKBP8, MAP3K9, GIN1, FAM131A,
IMPDH2, MGLL, RBM28, DHDH, HELQ, ZMYND11, CBLIF, HTR2B, ZWINT, PDE5A, FAM3C, PEX26, COQ6, STC1, PHETA2, TICRR, PLSCR1, GALE, HSP90AB1, SNRPF, DYRK1B, MTDH, TLE1, SLC25A3, GUF1,
ZC4H2, SLC38A6, ACBD4, ABCE1, PSMB6, TMPRSS15, GPBP1L1, DLX2, KHNYN, PARP1, GOLGA2, MFN1, THOC5, STX12, KLC3, ARHGAP29, PSEN2, DNA2, SLPI, ME3, CPPED1, MFSD1, MUC20, RRP7A, RBP5,
ADGRL3, SRSF6, VIPR1, GGT5, RPL3, RAC1, PDGFRA, ZDHHC3, DNAJB5, SLC39A9, ADAMDEC1, TMEM184A, RSRC2, DNMT3B, ICA1, INTS11, CXCR4, SLC22A2, AKR1A1, SRSF5, HDHD3, GLS, GLUD1, ATF7IP, LARP1,
CHST5, PPP1R26, SLC36A1, SCAPER, MACC1, CTNNA1, CIDEC, RPS20, CHCHD1, PHB2, GNPNAT1, ERCC6L, DUSP6, TMEM187, UMPS, ADGRG5, ANGPT2, TRMT2B, NDUFA9, LEFTY1, MYO10, AKR1E2, NOXO1, CDX1, SMAP2,
FERMT1, CLDN3, ATP2B1, SYBU, SUGP2, TMEM248, TFF3, CDK10, MAGI3, MEP1A, DOCK2, AGTRAP, TMEM39A, AKNAD1, CHEK2, PLEKHB2, RPS18P12, ERC1, AKR1C1, SDAD1, ASCC2, TDP2, SPON2, ZFP2, CAPRIN1,
RAB21, EGLN1, RBM8A, FUT3, ACADM, NCKAP1L, RBKS, POU2AF1, ASPN, ANXA13, CLDN4, ASPHD1, THNSL2, YTHDF1, DHRSX, CA9, MDM4, INSC, JCHAIN, LZTR1, MDM2, SPG7, MTHFD2, APOB, KRT24,
TP53I11, MSL1, ASIC5, PKNOX2, EEF1AKMT3, STEAP3, TMC5, CPS1, AP3B2, FEM1C, EFHC2, PPP1CB, SERPINA4, DPY19L4, SFTA2, CD151, E2F5, ARB2A, SRPRB, SPCS3, CYP4A11, BARX2, CHCHD5, SNRPA1, TP53,
ERF, NSUN4, TMEM45B, PCNX1, CLINT1, UGT3A1, SETDB2, ARHGEF19, CTSE, SUMF2, TIPE2, MUC17, FOXRED2, MUC4, MTARC2, ZNF579, SLC17A5, NFIB
